CBFB (core-binding factor subunit beta)
Homo sapiens, TransmiR v3, ChIP-seq

Level 1: binding at a predicted promoter (189):
hsa-mir-6787, hsa-mir-6724-1, hsa-mir-6090, hsa-mir-548aa-2, hsa-mir-12124, hsa-mir-3202-1, hsa-mir-23a, hsa-mir-30e, hsa-mir-6821, hsa-mir-6717, hsa-mir-1271, hsa-mir-6131, hsa-mir-548h-5, hsa-mir-4514, hsa-mir-6716, hsa-mir-5696, hsa-mir-12128, hsa-mir-3184, hsa-mir-4437, hsa-mir-940, hsa-mir-3180-3, hsa-mir-1302-9, hsa-mir-4515, hsa-mir-27a, hsa-mir-582,
hsa-mir-760, hsa-mir-1179, hsa-mir-8078, hsa-mir-6730, hsa-mir-4530, hsa-mir-10a, hsa-mir-3675, hsa-mir-5088, hsa-mir-5190, hsa-let-7i, hsa-mir-6754, hsa-mir-7-2, hsa-mir-1296, hsa-mir-564, hsa-mir-10400, hsa-mir-5684, hsa-mir-4502, hsa-mir-938, hsa-mir-568, hsa-mir-5692c-2, hsa-mir-5093, hsa-mir-6071, hsa-mir-3677, hsa-mir-12136, hsa-mir-10392,
hsa-mir-2682, hsa-mir-139, hsa-mir-4712, hsa-mir-3180-5, hsa-mir-3960, hsa-mir-1184-1, hsa-mir-339, hsa-mir-661, hsa-mir-1183, hsa-mir-103a-1, hsa-mir-5787, hsa-mir-2861, hsa-mir-6835, hsa-mir-6752, hsa-mir-6764, hsa-mir-3609, hsa-mir-296, hsa-mir-4796, hsa-mir-4758, hsa-mir-4793, hsa-mir-330, hsa-mir-5004, hsa-mir-3605, hsa-mir-4660, hsa-mir-4681,
hsa-mir-12119, hsa-mir-4677, hsa-mir-3143, hsa-mir-10401, hsa-mir-12127, hsa-mir-6731, hsa-mir-4526, hsa-mir-5693, hsa-mir-6508, hsa-mir-6863, hsa-mir-4680, hsa-mir-3648-1, hsa-mir-3180-1, hsa-mir-298, hsa-mir-6077, hsa-mir-4731, hsa-mir-548s, hsa-mir-6770-2, hsa-mir-6810, hsa-mir-9-2, hsa-mir-639, hsa-mir-98, hsa-mir-6875, hsa-mir-24-2, hsa-let-7a-3,
hsa-mir-591, hsa-mir-26b, hsa-mir-1302-2, hsa-mir-4256, hsa-mir-4538, hsa-mir-4687, hsa-mir-3188, hsa-mir-3180-2, hsa-mir-5690, hsa-mir-3661, hsa-mir-4442, hsa-mir-1302-10, hsa-mir-3921, hsa-mir-128-1, hsa-mir-30c-1, hsa-mir-3186, hsa-mir-1234, hsa-mir-4746, hsa-mir-3927, hsa-let-7f-2, hsa-mir-5194, hsa-mir-1-1, hsa-mir-3928, hsa-mir-7-3, hsa-mir-320e,
hsa-mir-3178, hsa-mir-4669, hsa-mir-6876, hsa-mir-6736, hsa-let-7b, hsa-mir-1913, hsa-mir-124-1, hsa-mir-4522, hsa-mir-550a-1, hsa-mir-4648, hsa-mir-3619, hsa-mir-3975, hsa-mir-548t, hsa-mir-7161, hsa-mir-6796, hsa-mir-3941, hsa-mir-7155, hsa-mir-133a-2, hsa-mir-4506, hsa-mir-130b, hsa-mir-626, hsa-mir-4537, hsa-mir-3649, hsa-mir-12122, hsa-mir-1301,
hsa-mir-4496, hsa-mir-1302-3, hsa-mir-4457, hsa-mir-5188, hsa-mir-548al, hsa-mir-6859-2, hsa-mir-6511a-2, hsa-mir-1225, hsa-mir-4797, hsa-mir-4539, hsa-mir-4507, hsa-mir-604, hsa-mir-4477a, hsa-mir-4304, hsa-mir-9-3, hsa-mir-6798, hsa-mir-9898, hsa-mir-4323, hsa-mir-4728, hsa-mir-1289-1, hsa-mir-151a, hsa-mir-301b, hsa-mir-6080, hsa-mir-4670, hsa-mir-6773,
hsa-mir-4487, hsa-mir-146b, hsa-mir-6813, hsa-mir-6529, hsa-mir-4710, hsa-mir-4420, hsa-mir-6724-3, hsa-mir-8065, hsa-mir-5087, hsa-mir-137, hsa-mir-5186, hsa-mir-4763, hsa-mir-9903, hsa-mir-644a

Level 2: binding at a promoter supported by high-throughput data (316):
hsa-let-7a-1, hsa-let-7d, hsa-let-7f-1, hsa-let-7g, hsa-mir-101-2, hsa-mir-103a-2, hsa-mir-106b, hsa-mir-107, hsa-mir-1226, hsa-mir-1227, hsa-mir-1233-1, hsa-mir-1233-2, hsa-mir-1236, hsa-mir-1244-1, hsa-mir-1248, hsa-mir-1255b-2, hsa-mir-1266, hsa-mir-1273c, hsa-mir-1273d, hsa-mir-1278, hsa-mir-1285-1, hsa-mir-1290, hsa-mir-1291, hsa-mir-1292, hsa-mir-1293,
hsa-mir-1294, hsa-mir-1302-11, hsa-mir-1302-4, hsa-mir-1304, hsa-mir-1306, hsa-mir-1307, hsa-mir-1322, hsa-mir-142, hsa-mir-146a, hsa-mir-147b, hsa-mir-1539, hsa-mir-155, hsa-mir-17, hsa-mir-1825, hsa-mir-185, hsa-mir-18a, hsa-mir-1908, hsa-mir-1909, hsa-mir-191, hsa-mir-1914, hsa-mir-193a, hsa-mir-1976, hsa-mir-19a, hsa-mir-19b-1, hsa-mir-20a,
hsa-mir-210, hsa-mir-22, hsa-mir-25, hsa-mir-2909, hsa-mir-301a, hsa-mir-3064, hsa-mir-30b, hsa-mir-30d, hsa-mir-3115, hsa-mir-3121, hsa-mir-3125, hsa-mir-3130-2, hsa-mir-3135a, hsa-mir-3137, hsa-mir-3138, hsa-mir-3140, hsa-mir-3142, hsa-mir-3146, hsa-mir-3150a, hsa-mir-3153, hsa-mir-3155a, hsa-mir-3162, hsa-mir-3163, hsa-mir-3165, hsa-mir-3173,
hsa-mir-3177, hsa-mir-3179-1, hsa-mir-3179-4, hsa-mir-3181, hsa-mir-3192, hsa-mir-3193, hsa-mir-320a, hsa-mir-326, hsa-mir-33a, hsa-mir-3611, hsa-mir-3614, hsa-mir-3618, hsa-mir-3620, hsa-mir-3651, hsa-mir-3652, hsa-mir-3654, hsa-mir-3658, hsa-mir-365b, hsa-mir-3662, hsa-mir-3680-1, hsa-mir-3680-2, hsa-mir-3684, hsa-mir-3691, hsa-mir-3692, hsa-mir-378d-2,
hsa-mir-378e, hsa-mir-378g, hsa-mir-3909, hsa-mir-3912, hsa-mir-3917, hsa-mir-3922, hsa-mir-3939, hsa-mir-3940, hsa-mir-3942, hsa-mir-3944, hsa-mir-423, hsa-mir-425, hsa-mir-4312, hsa-mir-4315-1, hsa-mir-4315-2, hsa-mir-4326, hsa-mir-4422, hsa-mir-4423, hsa-mir-4424, hsa-mir-4434, hsa-mir-4436b-2, hsa-mir-4438, hsa-mir-4448, hsa-mir-4449, hsa-mir-4452,
hsa-mir-4453, hsa-mir-4459, hsa-mir-4467, hsa-mir-4469, hsa-mir-4470, hsa-mir-4479, hsa-mir-4482, hsa-mir-4485, hsa-mir-4498, hsa-mir-4504, hsa-mir-4511, hsa-mir-4512, hsa-mir-4517, hsa-mir-4523, hsa-mir-4525, hsa-mir-454, hsa-mir-4633, hsa-mir-4639, hsa-mir-4642, hsa-mir-4644, hsa-mir-4646, hsa-mir-4651, hsa-mir-4655, hsa-mir-4657, hsa-mir-4659a,
hsa-mir-4663, hsa-mir-4685, hsa-mir-4695, hsa-mir-4706, hsa-mir-4721, hsa-mir-4723, hsa-mir-4725, hsa-mir-4727, hsa-mir-4729, hsa-mir-4730, hsa-mir-4738, hsa-mir-4741, hsa-mir-4742, hsa-mir-4744, hsa-mir-4745, hsa-mir-4748, hsa-mir-4749, hsa-mir-4750, hsa-mir-4755, hsa-mir-4771-2, hsa-mir-4774, hsa-mir-4779, hsa-mir-4781, hsa-mir-4800, hsa-mir-4804,
hsa-mir-491, hsa-mir-4999, hsa-mir-499a, hsa-mir-5000, hsa-mir-5001, hsa-mir-5009, hsa-mir-5010, hsa-mir-5047, hsa-mir-5089, hsa-mir-5090, hsa-mir-5091, hsa-mir-5094, hsa-mir-548a-3, hsa-mir-548ar, hsa-mir-548at, hsa-mir-548d-1, hsa-mir-548k, hsa-mir-548o-2, hsa-mir-550a-2, hsa-mir-555, hsa-mir-558, hsa-mir-5582, hsa-mir-5585, hsa-mir-5695, hsa-mir-5706,
hsa-mir-576, hsa-mir-580, hsa-mir-581, hsa-mir-586, hsa-mir-590, hsa-mir-593, hsa-mir-6079, hsa-mir-609, hsa-mir-612, hsa-mir-6125, hsa-mir-613, hsa-mir-616, hsa-mir-621, hsa-mir-623, hsa-mir-625, hsa-mir-628, hsa-mir-630, hsa-mir-635, hsa-mir-636, hsa-mir-637, hsa-mir-638, hsa-mir-640, hsa-mir-641, hsa-mir-647, hsa-mir-648,
hsa-mir-6502, hsa-mir-6509, hsa-mir-6511a-1, hsa-mir-6511b-1, hsa-mir-6512, hsa-mir-6513, hsa-mir-6514, hsa-mir-6516, hsa-mir-664b, hsa-mir-671, hsa-mir-6726, hsa-mir-6728, hsa-mir-6741, hsa-mir-6743, hsa-mir-6751, hsa-mir-6753, hsa-mir-6755, hsa-mir-6759, hsa-mir-6766, hsa-mir-6767, hsa-mir-6769a, hsa-mir-6770-1, hsa-mir-6770-3, hsa-mir-6771, hsa-mir-6776,
hsa-mir-6786, hsa-mir-6789, hsa-mir-6791, hsa-mir-6793, hsa-mir-6797, hsa-mir-6799, hsa-mir-6800, hsa-mir-6801, hsa-mir-6802, hsa-mir-6803, hsa-mir-6804, hsa-mir-6805, hsa-mir-6812, hsa-mir-6816, hsa-mir-6818, hsa-mir-6819, hsa-mir-6822, hsa-mir-6824, hsa-mir-6825, hsa-mir-6827, hsa-mir-6831, hsa-mir-6832, hsa-mir-6840, hsa-mir-6842, hsa-mir-6844,
hsa-mir-6847, hsa-mir-6848, hsa-mir-6849, hsa-mir-6850, hsa-mir-6852, hsa-mir-6853, hsa-mir-6859-1, hsa-mir-6859-3, hsa-mir-6862-1, hsa-mir-6862-2, hsa-mir-6864, hsa-mir-6865, hsa-mir-6866, hsa-mir-6869, hsa-mir-6870, hsa-mir-6874, hsa-mir-6879, hsa-mir-6881, hsa-mir-6882, hsa-mir-6889, hsa-mir-6893, hsa-mir-7106, hsa-mir-7110, hsa-mir-7111, hsa-mir-762,
hsa-mir-766, hsa-mir-7705, hsa-mir-7847, hsa-mir-7976, hsa-mir-8055, hsa-mir-8057, hsa-mir-8064, hsa-mir-877, hsa-mir-922, hsa-mir-92a-1, hsa-mir-92b, hsa-mir-93, hsa-mir-933, hsa-mir-937, hsa-mir-939, hsa-mir-943
